Relations of Homo sapiens TAS1R2 in MSigDB transcription factor motif sets, through Pathway Commons

TAS1R2 has its expression controlled by POU2F1.